Chaf1b (chromatin assembly factor 1, subunit B) (part 1 of 2)
Mus musculus, TFLink, small- and large-scale evidence

Targets (4845):
Adck2, Mrps18c, Rprd2, Fam219a, Larp4, Efcab11, Arhgap20, Pepd, Rmp64, Armc1, Hjurp, Eif3g, Dxo, Mif4gd, Poldip3, Wiz, Inca1, Tcea2, Siae, Smarcd1, Yif1a, Prmt2, Cdc26, Wbp2, Epb41,
Gdpgp1, Tubgcp3, Ndufa9, Ahi1, Zswim5, Fcho1, Gsk3a, Ankrd17, Odf2l, Dhrs7b, Dbil5, Cd47, Sgsm1, Ppp2r1b, Limk2, Dtymk, Zfp426, Lrwd1, Gpx1, Morn1, Fam76a, Asap2, Gm26938, Cul7, Zfp688,
Ndufs6, Dbp, Trpm8, Zfp804a, Nfkbil1, Emc7, Naa38, Csnk2a1, Dip2c, Pex3, Xrcc6, Ikzf5, Foxred2, Ccdc181, Vps13a, Bola3, Ddx56, Aurkb, Sar1b, Adcy10, Spryd3, Mok, Myo18a, Gtf3c5, Cmtr1,
Syt2, Lyar, Mlec, Yae1d1, Galr3, Dnai1, Xrn2, Arb2a, Ecpas, Iqce, Adarb1, Cpne1, Ino80b, Pcca, Xpo5, Ikbkb, Ufm1, Farsa, Isca2, Actr1b, Susd6, Mapk1, Ddx41, Tcf24, U2af1,
Scpep1, Eif3c, Odad4, Reep5, Cfap97, Ssh1, Jagn1, Ubr1, Ccdc57, Cdk7, Mcoln1, Inpp5e, Plec, Afg3l1, Hspbp1, Arhgap21, Rpl21, Anp32b, Pigt, Dagla, Atxn1, Smc3, Mc1r, Phf12, Ptgr2,
Snrnp27, Rgs2, Fa2h, Pithd1, Itsn1, Hnrnpc, Pcbd2, Dynll2, Lmf2, Dok4, Tst, Tram1, Mink1, Dennd5a, Scaf4, Gyg1, Clptm1l, Bin2, Pdzd11, Slc52a3, Gtpbp8, Cmtm8, Slc6a6, Stxbp2, Tbl3,
Gfpt1, Zmym1, Vgf, Fmc1, Cluh, Nudt14, Got2, Ndufa5, Fam98a, Ptpru, Ccdc9, Zc3h11a, Maea, Emc3, Brf2, Cep104, Hps5, Dpf1, Washc5, Acox1, Oaz2, Icam2, Cyfip2, Ppp6r1, Mnat1,
H2ac25, Fam227b, Mrps15, Hccs, Camkk2, Ube2v1, Gss, Rttn, Nrg4, Gnptab, P2rx1, Ncaph2, Zfp568, Btbd6, Spop, Tmem63b, Dpp9, Atp5f1d, Odad3, Lekr1, Tubgcp2, Slc25a23, Sumo2, Atxn7l3b, Ccdc97,
Dusp6, Cox11, Rbbp5, Obi1, Ndufa10, Chmp2a, Atad3a, Dus1l, Ttc21a, Rab3il1, Sbno1, Eef1g, Itpa, Cirsr, Mrpl51, Tmem248, Babam2, Trex1, Klhl12, Txndc9, Ccndbp1, Dhrs9, Trim24, Cxxc1, Naa20,
Ddx55, Rexo2, Stx18, Crebrf, Esd, Hk3, Agpat5, Tcf12, Pfkp, Large2, Abitram, Zfp219, Utp11, Abcf3, Htra2, Slc11a2, Sirt7, Dcph1, Rbm18, Eif4a1, Zfp113, Cyc1, Tmem116, Ski, Mapk14,
Rtf2, Ints14, H2ac10, 2010315B03Rik, Ralgapa2, Uqcrq, Sc5d, Efl1, Mrpl43, Psap, Mturn, Gpi1, Tnfsf14, Tmem50a, Edc3, Foxj1, Anapc2, Tbc1d10c, Zfp473, Cnot9, Wdfy2, Vdac3, Vkorc1l1, Phospho1, Mapkapk5,
Rnf166, Cirbp, Sod1, Zcwpw1, Ccser2, Exosc3, Ankrd13c, Slc25a3, Ttpa, Lin28a, Stk25, P3h1, Nudt13, Mms22l, Znhit3, F2r, Angpt2, Pdlim5, Ppp4r1, Baiap2, Srpk2, Sec61a1, Ndufb4, Ube2d2a, Ctu2,
Ribc1, Ndufa3, Hikeshi, Eepd1, Cfap54, Pcmtd1, Wdr82, Zfp597, Antkmt, Osbpl9, Kdm3a, Swi5, Esrra, Pgrmc2, Zfp661, Atp10d, Haspin, Ntpcr, Rpl23, Efcab14, Smn1, Ppib, Uqcrfs1, Inip, Aida,
Zpr1, Fads1, A830005F24Rik, Nelfe, Rab29, Eif4e2, Slc71a2, Kdm2b, Rnf115, Tor2a, Kif15, Cds1, Zc3h14, Nr1h3, Ugcg, Ctdspl2, Wdr53, Rnf126, Gtf2f1, Bsdc1, Gapt, Sec62, Cog4, Gpr19, Ggt7,
Pfn4, Rnft1, Rbks, Ccna2, Tent4b, Acat1, Kansl1, Taf7, Rpl19, Kat6b, Tgs1, Limk1, Arl6, Iscu, Amigo3, Gm28036, Slc25a12, Strada, Zswim7, Pomt1, Dld, Loxl3, Lsm4, Cflar, Nln,
Hddc3, Fbxo36, Gatad2a, Gemin4, Ap2a2, Pgap6, Mif, Resf1, Plekho2, Ubox5, Spc25, Pf4, Fastkd5, Arf6, Wdr6, Spart, Ptpre, Fbxw2, Cnbd2, Mpst, Man2b2, Utp3, Lrig3, H2ac20, Eif4ebp1,
Stard5, Asb15, Xk, Hycc1, Clint1, Grk4, Fbh1, Arid1a, Pgap3, Rala, Slc25a25, Fkbp1a, Cit, Arhgdia, Ddx51, Reep4, Neil1, Coq6, Cblc, Rpl18, Polr2k, Ccdc126, Sypl1, Spa17, Prim1,
Ticam1, Zbtb22, Gmcl1, Slc61a1, Metrnl, Plekha4, Rbbp4, Ppp1r9b, Mtrex, Usb1, Syp, Cyb561d1, Ppp1r13b, Mad1l1, Hoxa11, Ncdn, Ralgapa1, Pum3, Crkl, Arl2, Csnk2a2, Pigb, Zdhhc12, Dffb, Ghitm,
Actn4, Dph6, Pdlim7, Shld1, Uap1, Dhrs11, Gatd1, Cmtm7, Sec24d, Lmna, Magohb, Usp20, Nckap5l, Dhx36, Sdha, Snx30, Vrk3, Itpkc, Prss36, Chchd3, Zfp90, Kif20a, Pheta2, Osgin2, Pigo,
Zfp398, Brd8, Ccp110, Tppp3, Necab3, Parp6, Cyb5d1, Hipk3, Ctnnbip1, Med6, Nol7, Stx6, Homer3, Erlin2, Snapc1, Mctp1, Rtn4, Med18, Tfeb, Mybl2, Manf, Mcrs1, Gm43552, Ccdc85c, Cops6,
Nktr, Vrk1, Ric8a, Rbm5, Elapor1, Kif13b, Wdtc1, Snx24, Ccdc50, Ubap1, Cul3, Srsf3, Homer1, AW554918, Irak1, Cmtr2, Cracd, Pip4k2c, Rbm33, Hmg20a, Ppid, Nfatc3, Gm20715, Pum1, Pcbp1,
Cdc34, Pter, Gfm2, Mgmt, Sgtb, Oxsm, Tprg1l, Taf12, Polr3f, Sh3glb1, Kctd3, Acy1, Trp53, Mt1, Ncoa2, Lactb2, Cenpx, Xrcc2, Nudt8, Anapc10, Ndufs7, Aldh7a1, Acat2, Chchd1, Naa60,
Ctsb, Ptov1, Unc79, Cyb5a, Cbx7, Clip2, Parpbp, Aak1, Sec31a, Sdhaf4, Arhgef2, Mcm6, Phf5a, Hars1, Ube2b, Mtch2, H2ac18, Dnajb1, Ncor2, Plcb2, Cog7, Pbld1, Tbkbp1, Wwox, Fam53c,
Vps37a, Septin7, Nsun4, Echdc3, Xylt1, Naga, Tmem33, Tet3, Cers2, Zfp608, Bbx, Wsb2, Aars1, Tbc1d13, Polrmt, Upf2, Rapgef3, Gtf3a, Zc2hc1a, Aste1, Chchd7, Dennd6b, Lims1, Leo1, Dock7,
Med1, Map1a, Nop16, Ccdc134, Zfp516, Tsr2, 2610021A01Rik, Enkd1, Wfdc3, S100pbp, Ccs, Med21, Lrch3, Kif1c, Snrpd3, Cdk4, Pik3r2, Ppp1r12a, Epn2, Smarcal1, Slf2, Vcan, Lpgat1, Acvr1b, Lrrc1,
Gpr146, Spry4, Tomm5, Cep76, Baz1b, Zfp707, Pabpn1, Tef, Mboat7, Rcan1, Cebpb, Nol9, Ehd1, Tanc2, Znfx1, Cpq, Psmf1, Srfbp1, Tmem70, Pafah2, Rps9, Mettl2, Mrnip, Il1rap, Armc6,
Vcp, Miga2, Borcs7, Slc11a1, Kat6a, Kdm4b, Nab1, Mapda, Pmm1, Ncbp2as2, Cad, Icmt, Arhgap33, Wdr19, Zscan29, Atad2, Rif1, Zfp367, Sertad1, Phrf1, Etv6, Selenos, Zbtb40, Bola1, C1qbp,
Pbld2, Exd1, Ripor1, Wdfy1, Glud1, Kctd1, Ttc19, Ddx18, Snx5, Rcc1l, Tuba1c, Coro1a, Lars2, Rab35, Ap2s1, Pyurf, Abcc5, Nde1, Srd5a3, Coro6, Ggact, Pes1, Cryzl1, Dipk1a, Scaf11,
Srsf5, Abca3, Ano10, Mosmo, Zyg11b, Creb3l2, Prmt7, Gk, Pnkd, Vapa, Fam222b, Eif2s2, Pmpca, Dnase2a, Chd9, Rmnd5b, Sirt6, Plekha1, Pard6g, Nup58, Birc5, Ajuba, Dnajc9, Ptpn23, Wrap53,
Abcb1b, Ipo7, Nars1, Anxa11, Inpp5d, Hmbs, Polg2, Bbof1, Ap4e1, Whr1, Lasp1, Brd10, Tmem87b, Kif24, Ndufb8, Tgif1, Cyba, Nol8, Kmt5a, Taf1a, Hcar2, Xrcc3, Uhrf2, B9d1, Pum2,
Dpp8, Zbtb34, Eif1a, Fbxw4, Ube4b, Rfc4, Dusp14, Zfp606, Jag1, Ube2a, Usf3, AB124611, Slc33a1, Sez6l2, Rsad1, Mettl25, Gid4, Timcc, Prr3, Taf13, Ppp6r3, Flt3l, Prkd3, Usp10, Epn1,
Timm21, 2610008E11Rik, Kif2a, Sos1, Rpl3, Mutyh, A930033H14Rik, Mki67, Lat, Agap1, Dcun1d3, Galnt11, Inpp5a, Lbhd1, Rasa1, Gtf2i, Akr1c13, Rrp1b, Gpatch2l, Tbce, Auh, Hacd2, Smg6, Rere, Usp37,
Cox7a1, Ice2, Txn1, Nfatc2, Nucb1, Lmbr1, Purb, Cwc25, Thoc1, Traf4, Tia1, Slc35d2, St7l, Ola1, Szrd1, Plk3, Ppp1r2, Rpl37, Igf1r, Ppp3cc, Nop58, Vps13c, Sprtn, Mfap3, Asl,
Cnst, Mib2, Rhbdf2, Cyb5b, Atp6v1f, Entpd1, Fxr2, Dnaaf10, Tfe3, Or10aa1, Qser1, Agps, Dpy30, S1pr2, Spred2, Spink10, Gchfr, Zfp865, Shld2, Stxbp5l, Fbf1, Twf1, Ap5m1, Khnyn, Rwdd1,
Clec16a, Nudt1, Sppl2a, Mrpl44, Ttll12, Rad51, Tmem267, Socs7, Kif1b, Gm1110, Mrs2, Gnas, Slc35e1, Apaf1, Haus5, Piezo1, Arhgef39, Me2, Golga4, Fcer1g, Xpa, Wdr1, Abca1, Cbll1, Sh3bp5,
Mbd2, Nt5m, Mtpn, Specc1l, Smndc1, Dnajc14, Srsf4, Cyb561, Mul1, Stx4a, Zbed6, Lsm12, Trmt10c, 2510039O18Rik, Pax5, Prkci, Mageb3, Rsl24d1, Jak3, Setx, Klhl24, Rrm2, Acad8, Rps28, Coq5,
Uxt, Gm21974, Srm, Ero1a, Mgat5, Nrde2, Eefsec, Wdr74, Nufip1, Sdhc, Kmt2a, Pja2, Wdr59, Echdc1, Btbd10, Cabin1, Pon2, Slc2a1, Rufy2, Aacs, Rpap1, Asb1, Uevld, Arrdc1, Prim2,
Appl2, Znhit6, Agtpbp1, Sqle, Rhog, Rmdn3, Ppp1r11, Eml5, Styk1, Map4k3, Fbxo6, Metap1, Glipr1, Kcnq3, Ptpn1, Wtap, Ift88, Fancc, Vsir, Vps37b, Qki, Pet100, Mrpl10, Upf1, Rgs19,
Eef2kmt, Upp1, Odad1, Anapc13, Mapt, Spg21, Psmd13, Eef1d, Foxred1, Zhx2, Actr3, Trim36, Mef2d, Rbl1, Strbp, Abhd17a, Pcx, Cbfa2t2, Vcf1, Cenpw, Arpc2, Eif4g2, Mfap1a, Elmo2, Tmem60,
Hbp1, Rnf43, Glce, Acads, Ppp3r1, Lap3, Ndufc2, Eif6, Hagh, Rnf149, Herc3, Igf2bp3, Ap3b1, Slc12a9, Chchd6, Scrn3, Nudt3, Cog3, Calm1, Fignl1, Pex12, Smad5, Kif17, Rbm38, Polh,
Parn, Med17, Atg5, Rrp8, Cutc, Galns, Garem1, Arl15, Trappc14, Chaf1b, Gpalpp1, Fbxo7, Mrps16, Mex3b, Atp5mf, Coq2, Gm10778, Wfs1, Ccdc71, Nsmf, Rtn3, Snx32, Trmt10b, Trip13, Gcat,
Hp, Utp18, Rad54l2, Knl1, Abl1, Pptc7, Gys1, Ndufb7, Cstf2, Hsp90aa1, Gorasp1, Dedd2, Sf3b3, Med29, Wnk1, Tor4a, Rad21, Galnt2, Mphosph6, Golga5, Ccdc62, Bzw1, Gpn3, Tmem160, Epas1,
Csnk1g1, Slc31a2, Fbxw8, Alg14, Mmaa, Gstp1, Letmd1, Mast1, Brd2, Zfp566, Tdrd7, Ap3s2, Ccdc38, Pold1, Plag1, Pkp4, Atp8b5, Ankrd24, Taf4, Bahd1, Champ1, Mettl23, Secisbp2l, Trim41, Slc22a5,
St3gal3, Slc8b1, Ywhag, Nfyb, Camsap2, Cox5b, Mvd, Ndufa12, Pprc1, Unkl, Nisch, Psmg3, Gnaz, Mmp17, Rbfa, Trdmt1, Mthfd1, Ndufb6, E2f3, Ube3d, Tmsb4x, Amz2, Pola1, Smu1, Idnk,
Coq9, Isoc2a, Trrap, Rnf220, Prss16, Exosc8, Gins3, Ccdc86, Gm28557, Rnaseh2b, Fdxacb1, Tmem9, Dyrk1a, Clspn, Mix23, Nsun2, Cd69, Tle4, Mex3c, Dock11, Terf2, Adck1, Schip1, Acbd4, Gba1,
Lsm14b, Prpf40b, Wapl, Inpp4a, Pkm, Vcl, Ttc8, Nr2f6, Lyn, Abhd8, Tsnax, Ccnf, Ythdf1, Orc1, Retreg1, Ercc6l, Wdr43, Ubiad1, Tmem126b, Prdm9, Eif4h, Fbxo21, Asphd1, Ssr1, Ddost,
Irak2, Dnttip1, Lyst, Haus8, Rab9, Eloc, Cyb5rl, Lrrc14, Ccdc15, Rrbp1, Nans, Fam107b, Ndfip2, Dab2ip, Nat10, Ubb, Get3, Pts, Tmem218, Utp25, Fkbp15, Arhgef11, Rabl6, Uimc1, Urm1,
H2aj, Htatsf1, Clptm1, Yju2, Sgsh, Cnot3, Chmp3, Mtmr9, Sec13, Snx1, Dmac1, Slc48a1, Arl14ep, Spty2d1, Ifrd1, Xrn1, Dnajb9, Llgl1, Slc37a3, Ttc17, Slc25a30, Luc7l3, Samd8, Ppp2r5d, Dynlt1,
Ssna1, Zfp62, Tmem44, Creb1, Mphosph8, Hibch, Pcdh17, Rbsn, Adss1, Rad9b, Ap5b1, Ppp6c, Zfp169, Tesmin, Gpd1l, Entr1, Rsbn1, Echs1, Rnf4, Ddx23, Clybl, Enpp4, Xtbd1, Ech1, Trmu,
Zc3h15, Dnaaf19, Ddx52, Isy1, Cmc4, Mak16, Pcid2, Vps51, Itpr1, Oaz1, E4f1, Bhlhe41, Lzts3, Cox15, Glrp1, Map4k2, Tars2, Casc3, Hadh, Hace1, Rbbp6, Ccnyl1, Tmem222, Irf2bp1, Toe1,
Gid8, Tmem19, Rptor, 1810024B03Rik, Rnaseh1, Creld2, Adss2, Zfr2, Pfkfb3, Tmem41a, Ercc1, Atm, Dgkd, Mknk1, Cldnd1, Carm1, Dhx34, Zc3h6, Septin11, Gramd4, Preb, Slc66a1, Slc35f5, Impa1, Nupr1,
Bbs4, Bloc1s1, Foxm1, Ube2q1, Naa16, Ccr5, Opa1, Ttc9c, Slc25a10, Isl1, Tbck, Dcaf10, Haus2, Hat1, Mien1, Hook2, Nudcd3, Foxj3, Etfb, Atp5mc3, Nubp1, Per3, Mrps34, Jpt2, Tlk1,
Fosl2, Rfesd, Smad6, Ppa2, Alkbh3, Alg12, Gm20390, Irf2bpl, Ncapg2, Limd1, Tsc1, Rmdn1, Lgals9, Grpel2, Taf9, Ifngr2, Vps4b, Ptrh1, Dock2, Fbxl2, Alkbh4, Oxsr1, Trmt13, Tax1bp3, Ndufaf4,
Herpud2, Recql5, Eif3e, Ddx47, Gins2, Por, Hnrnpd, Tmem219, Cuedc1, Hnrnpr, Zfp1006, Vti1a, Ppm1g, Ufl1, Tsfm, Net1, Maml3, Zfp740, Tysnd1, Psmb1, Pten, Dsn1, Ddx10, Trappc8, Zdhhc3,
Abhd13, Rfx3, Fastk, Rffl, Eif3h, Stk38l, Zfp111, Mindy3, Ier3ip1, Dtx3l, Nrbf2, Tmem109, Ece2, Snai1, Polr2a, Mrpl32, Lin54, Slc26a11, Rbm34, Cib2, Spns1, Syngr1, Mindy2, Gapdh, Cnih4,
Cs, Prpf3, Cmc1, Kcnq5, Cacybp, Rnf24, Exo5, Psmd1, Afap1, Lrrc45, Slc4a7, Abcg2, Ess2, Pgk1, Gm28778, Bfar, Nutf2, Ncstn, Zfp346, Rpl5, Ubap2l, Cep55, Tmem183a, Mrps26, Cbx5,
Elmod2, Nme2, 2010109A12Rik, Aaas, Thap7, Cdc27, Etf1, Diaph2, Dusp4, B3galt4, Syne2, Zbtb48, Clcn3, Jarid2, Mrpl11, Tnpo1, Sar1a, Nnt, Ccnb2, Atp6v1b2, Mreg, Lrrc57, Ruvbl1, Ptges, Fahd1,
Snd1, Prcc, Erich1, Raet1e, Dcun1d4, Cfap300, Cd320, Edrf1, Gemin7, Cdkn1a, Senp3, Rad17, Eif2s3x, Setd1a, Tbcel, Tmem237, Creb3, Cenpp, Abt1, Cstf1, Crcp, Lancl1, Txnl4b, Ipo11, Hpf1,
Klhl15, Nle1, Elavl2, Lrrc56, Kifc5b, Safb2, Pak4, Yme1l1, Mta2, Appl1, Nop53, Slc31a1, Sgms1, Pard6b, Rab14, Pacrgl, Gm20518, Nmnat3, Avl9, Gpat3, Gins1, Ppp1r9a, M6pr, Fam221b, Cstf2t,
Timm44, Ap5s1, Tigd2, Mlycd, Plgrkt, Surf4, Katnbl1, Tsc22d2, Cyp2u1, Pkn3, Tmem229b, Tsen2, Irf2, Chac1, Ppp2r3d, Pla2g6, Nrm, Aph1c, Litaf, Myo9b, Pigyl, Prkcz, Klhl18, Lmbr1l, Hsbp1,
Nfatc2ip, Rai14, Pdhb, Tamm41, Mrps6, Mrpl33, Tesk2, Spcs2, Rnaseh2a, Gpr155, Cfap20, Gspt1, D8Ertd738e, Gltp, Rfc1, Nob1, Mcpt8, Rpl13a, Marchf7, Stk4, Mycbp, Sergef, Hnrnpdl, Melk, Cryz,
Zfp706, Katna1, Tmem230, Mtf2, Rgs14, Sco2, Laptm4b, Trpm2, Kri1, Ddx39a, Kiss1r, Pgpep1, Sharpin, Pdcd6, Pomp, Tmed5, Vps9d1, Xpnpep1, Asb6, Arf4, Mier2, Bri3, Adora2b, Ttc4, Hycc2,
Top1, Tnfaip8, Cdca3, Bod1l, Kbtbd2, Ptp4a1, Cntln, Mrpl34, Sec22a, Mllt3, Rpl15, E030030I06Rik, Igfbp4, Zranb1, Reps1, Nampt, Romo1, Lck, Prune1, Rps15a, Il11ra1, Tas1r1, Sarm1, Kbtbd8, Smim8,
Trappc5, Morc3, Ubqln1, Psmd3, Atp1b3, Psmb2, Prpf4, Ogg1, Rab11fip4, Mdh1b, Sugt1, Pitx2, Fgd2, Abhd14b, Evi5l, Fnip2, Atp2a3, Pitpnb, Ercc3, Anks3, Cpsf6, Bace1, Nfam1, Irf8, Scoc,
Evi5, Unc13d, Spire2, Smim14, Nek11, Tmem131, Os9, Supt7l, Csrnp2, Ampd2, Taf8, Snx19, Dlx4, Polr1h, Srsf1, Hspa8, Tfg, Dnajc3, Anln, Rasa3, Eme2, Ndrg1, Rps20, Zfp458, Noc4l,
Ptcd2, Ift20, Zzef1, Cmss1, Etv5, Mapre1, Aatf, Tex261, Psma2, Ostm1, Ipo4, Slc25a1, Rab24, Rabggtb, Lamtor4, Cdc37, Txndc5, Ier2, Hs1bp3, Usp3, 4930503L19Rik, Ndel1, Tmem234, Rps6ka1, Acp2,
Mylk, Rtf1, Mettl6, Mxi1, Ndufs4, Sgpl1, 1700010I14Rik, Svbp, Chp1, Atg7, Ints3, Atg16l2, Vma12, Ccr10, Cyb5r4, Arl2bp, Spns3, Rer1, Kank2, Rab3ip, Zdhhc16, Atp8b4, Fchsd2, Mrpl37, Uggt2,
Hemk1, Fam234a, Dvl3, Cib1, Plekhf1, Bbs10, Arhgef3, Pou2f2, Derl2, Polr1g, Mrpl38, Kcnab2, Tmem240, Ppa1, Ampd3, Hsf2, Gm14548, Chac2, Lmf1, Spef2, Reep6, Xrcc4, Cep95, Sat1, Mrpl45,
Bcap29, Nckap1, Hsf1, Slc68a1, Ube2f, Natd1, Gabarapl2, Nsa2, Lin37, Gpr137c, Cwf19l2, Mboat1, Pqbp1, Mafg, Ccdc148, Nfat5, Nfe2l1, Cnot10, Atg101, Usp42, Tfdp1, Irf5, H2ax, Daglb, Steap3,
Gpsm2, Dph1, C2cd2l, Lpar1, Znrf2, Blvrb, Noc3l, Abtb2, Bltp1, Gale, Cd2bp2, Slu7, Nfxl1, Srsf2, Dnm1, St6galnac6, Pan2, Pigv, Cln3, Mrtfa, Ilrun, Prodh, Dpy19l1, Ppme1, Sema4b,
Siva1, Hsp90ab1, Mtcp1, Vmp1, Icam5, Cox5b-ps, Zbtb41, Iqch, Mex3d, Mcm4, Dusp18, Tchp, Ing2, Fry, Slc36a1, Hdac1, Crtc3, Gata2, Elp1, Gpaa1, Ckap2, Mapk8, Prpf18, Cacul1, Tomm7,
Aph1b, Nemp2, Optn, Cyp51, Eps15, Myl4, Vpreb1a, Atpaf2, Cyth2, Pitrm1, Acss2, H4c1, Dnajb2, Ro60, Gtpbp6, Exoc7, Ndufa13, Suds3, Khdrbs1, Atrn, Dock4, Polr1e, Gatb, Dhrs1, Arfgap3,
Slc25a39, Aim2, Batf2, Nudcd2, Slc30a5, Stx16, Golph3, Jtb, Smpd3, Uchl5, Zc3h12a, Selplg, Slc12a5, Osgin1, Afg2a, Zxdc, Cops2, Maip1, Rrp7a, Ppp4r2, Septin9, Snap23, Rab33b, Ulk2, Hipk2,
Mxd1, Lrrc46, Borcs5, Ube2j2, Gar1, Dguok, Cox17, Pomk, Sema3f, Rmc1, Cop1, Nucks1, Irgq, Ndufa8, Glrx2, Skic2, Ggcx, Dctn4, Rsph3b, Rnf113a2, Ric1, Eif3a, Bora, Sec23ip, Rapgefl1,
Riox1, Metap1d, Btg2, Shcbp1, Strn3, Nsmce1, Stag1, Flywch1, Gab2, Klf2, Med22, Vps29, Anapc7, Ipp, Armc7, Dnttip2, Arhgap39, Pnn, Abhd11, Mapk9, Map4k1, Hras, Sgo1, Hmgn2, Fau,
Pttg1ip, Actr5, Bltp3b, Kif3b, Nr3c2, Tcf25, Snw1, Celf1, Zfp28, Pin1, Arl3, Ltbr, Galnt1, Sfswap, Dpm2, Usp36, Leng1, Cpsf1, Kmt5c, Fcgr2b, Washc2, Psma6, Pms1, Stoml2, Cdc25a,
Ikbip, Nek3, Gstp3, Tmed1, 6430548M08Rik, Hspa13, Slc35b2, Amacr, Tsg101, Mlf2, Pla2g15, Ltn1, Paip2, Tcp11l2, Zbtb7a, Rcc2, Tinf2, Lig4, Snrnp200, Zfas1, Alg6, Rpl29, Gemin2, Mkrn2, Gatad1,
Cltb, Trib2, Tmem242, Ido2, H2az2, Phf23, Nabp1, Pik3ca, Mfge8, Nup188, Six5, Zfp617, Foxn3, Tnfrsf22, Dmap1, Fmn1, Gtf2h3, Tubb2a, Vasp, Mapkbp1, Mrpl42, Rexo5, Dimt1, Snx17, Rarg,
Smpd4, Gnl2, Fbxw5, Usp14, Trim23, Pgp, Chmp6, Akirin1, Aco2, Mios, Rmnd5a, Ubtd1, Mrpl35, Dpy19l4, Nadsyn1, Baz2a, Dgkq, Apc, Agpat1, Fyn, Fbxo45, Rps27a, Txndc15, Golga1, Vta1,
Herc1, Pctp, Tmco6, Chaf1a, Mapk8ip3, Slc39a3, Tmx1, H60b, Coq8b, Rbm4b, Actl6a, Myrf, Polr3g, Plxna1, Psmb6, Abhd2, Exoc3, Fyttd1, Dnajc25, Tmed10, Mia2, Stat3, Tmem39a, Cdk13, Pigh,
Pias4, Usp25, Akt2, Gak, Crebzf, Rad54b, Bambi, Dnai7, Sptlc1, Slc16a3, Mysm1, Csgalnact2, Calu, Bloc1s2, Arid3a, Gm11175, Zfp760, Srsf9, Unc13b, Ddhd2, Atp6v1h, Zgrf1, Copb2, Foxk2, Smpd1,
Fastkd2, Cox6b1, Ppif, Cfap53, Stxbp4, Eif4enif1, Jmjd1c, E2f4, Eogt, Itfg2, Tmem151a, Nanos1, Fubp3, Mrpl52, Rbm45, Drc2, Tcea1, Afdn, Arid3b, Cpne2, Orc4, Ctdp1, Acp1, Commd9, Radil,
Sesn1, Mettl1, Tob2, Fancd2, Zbtb8os, Vars2, Patz1, Eif2b1, Zc3hav1, Rabgap1l, Habp4, Rab12, Hivep3, Arrdc4, Sppl2b, Wdr70, Aarsd1, Vezt, Dhx37, Immp2l, Kmt2e, Ran, Psmd9, Ltbp2, Gpatch2,
Zscan22, Tulp4, Xrcc1, Mrpl9, Pcsk4, Ap4b1, Helq, Plin3, Pcmtd2, Ly9, Gabpb2, Sec23b, Lrig1, Per1, Tmed2, Ubxn6, Zbtb26, Tmem201, Dnajc2, C8g, Ralgds, Trpc4ap, Ipo5, Zfp319, Dock6,
Slc39a7, Dhcr7, Ccne1, Nelfcd, Pgm2l1, Cbx6, Cherp, R3hdm2, Gpbp1, Rock1, Tshz1, Ndufs8, Dcaf1, Nmi, Sf1, Rhot1, Edf1, Slc6a9, Ccpg1, Zfp558, Mettl9, Noxo1, Focad, Stom, Pygo2,
Unk, H1f4, Ccdc88a, Sacs, Sike1, Rpl36, Nudt12, Pcyt1a, Pdk3, Lipt1, Asxl2, Sema6b, Fbxl8, Pin4, Wdr93, Suv39h2, Ago1, Ptdss2, Zfpl1, Frmd6, Smad7, Spata13, Kdm1b, Gstcd, Mtmr12,
Tigd5, Mbd5, Csnk1a1, Prep, Fhip1b, Ift46, Flvcr1, Ints12, Tespa1, Lsm5, Coasy, Cited2, Gm2a, Rchy1, Dph7, Fosb, Myo10, Adnp, Uba1, Gng5, Armc9, Cab39, Smyd4, Nudc, Wdr47,
Rnf187, Cfap410, Fam241b, Adnp2, Sirt3, Gtf2h4, Mrm1, Ppp1r15a, Fam149b, Itm2b, Slc12a7, Sppl3, Tex264, Rccd1, Commd4, Kif23, Esyt2, Prpf8, Mga, Hmox1, Gm28051, Hspa4, Zfand2b, Fam110a, Sec24a,
Snapin, Eef1akmt4, Rnf214, Stau2, Tnfrsf9, Hmgn5, Rab22a, Arhgap26, Zcchc9, Adamts17, Ppp2r2d, Rnft2, Saxo2, Qrich1, Clic4, Stc2, Rhoq, Atp11a, Fgd6, Soat2, Cog1, Cnot7, Chmp1a, Xkr8, Ctu1,
Slc44a1, Nabp2, Paf1, Fam162a, Rasgrp2, Hmmr, Bbc3, Prr5, Kdm5a, Taok3, Ulk3, Nr4a2, Hars2, Mzt2, Tomm40l, Hnrnph3, Arpc5, Sh3gl1, Sirt1, Fam222a, Ypel3, Abcc1, Plaa, Psat1, Itprid2,
Gpc1, Tpp1, Prdx4, Akain1, Slain1, Ptpn12, Specc1, Nr6a1, Psmd8, Mmab, Ferry3, Dmac2, Tgfb1, Txlna, Ttc32, Srr, Nbeal1, Prkcsh, Dynlt2b, Fut7, Sugp2, Gpam, Tmem108, Sh3kbp1, Msh6,
Poli, Nectin2, Ift56, Ksr1, Ahcyl1, Tedc1, Apobr, Rbm17, Gpt2, Yjefn3, Ttl, Rbl2, Cd52, Zfp787, Dennd4b, Eif4g1, Rpl27a, Copg2, Mrtfb, Zfp560, Smarce1, Mief1, Arfgef2, Anxa5, Xntrpc,
Spg7, Telo2, Nup35, Gars1, Med9, Hpgd, Zfp35, Bacc1, Arid1b, Hmgb1, Zbtb35, Vps41, Mrrf, Idua, Slc35a5, Cenpo, Pik3c3, Btrc, Spred1, Rbpj, Ift38, Sphk2, Tbc1d22a, Vgll4, Txn2,
Ganc, Atg16l1, Ube2z, Prc1, Ffar4, Sart3, Ranbp17, Wdsub1, Rassf10, Gpsm3, Smim29, Llgl2, Magi3, Arpc5l, Cbx8, Ldb1, Bdh1, Nop9, Aasdhppt, Zfp637, Mrps12, Fzd5, Atp1a3, Mboat2, Ccdc88c,
Mtss1, Tbl2, Grb2, Hyou1, Rpl27, Kpna2, Alg5, Rpusd4, Ankle2, Sf3a3, Chkb, Ino80d, Cd33, Zfp747l1, Fbxo5, Uxs1, Xpc, Elk4, Mrps14, Fam216a, Mgst3, Spg11, Rxylt1, Alg2, Tyrobp,
Ubc, Gpc5, Ubxn7, Gng7, Chpf, Mlxip, Rpl11, Pdia3, Zfp7, Gm5148, Depdc5, 6430550D23Rik, Sfxn2, Vma21, Ube2q2, Trp53i13, Brcc3, S100a2, Fbxl9, C2cd5, Slc39a1, Ccnk, Mbp, Rrp9, Gm9776,
Zfand1, Ercc2, Usp48, Mief2, Clpx, Phf21b, Gpkow, Iqsec1, Nom1, Rab11b, Aup1, Cenpt, Ten1, Eaf2, Etv3, Caml, Tppp, Met, Mafa, Cklf, Rpl9, Alms1, Rnf103, Tmem175, Adipor1,
Recql4, Sars1, Camta2, Catspere2, Tor1a, Atp7b, Eeig1, Gm20449, Mcf2l, Mrpl14, Ankrd40, Abhd12, Eri3, Pold3, Usp16, Rpl10a, Dclre1c, Pik3c2a, Cycs, Slc39a9, Deaf1, P2ry2, Ppp1r15b, Mia3, Chd2
